Organism: Mus musculus
Source: Alliance of Genome Resources disease annotations
Evidence codes: IEA electronic annotation; TAS traceable author statement

Associated genes (1):
- Gjc2 (gap junction protein, gamma 2): implicated, TAS (Gjc2<tm2.1Kwi>) PMID:21750683 | implicated via orthology, IEA based on GJC2 (Hsa)

Disease: hypomyelinating leukodystrophy 2
A hypomyelinating leukodystrophy characterized by autosomal recessive inheritance of nystagmus, impaired motor development, ataxia, choreoathetotic movements, dysarthria, and progressive spasticity that has material basis in homozygous or compound heterozygous mutation in the GJC2 gene on chromosome 1q42.
Identifier: DOID:0060787
Synonyms: HLD2; Pelizaeus-Merzbacher-Like disease, 1; Pelizaeus-Merzbacher-like disease due to GJC2 mutation; PMLD1
Parent terms: is a autosomal recessive disease; is a hypomyelinating leukodystrophy
